Phenotype: Generalized amyloid deposition
Species: Homo sapiens
Database: Human Phenotype Ontology gene annotations
Description: A diffuse form of amyloidosis.
Identifier: HP:0003216
Synonyms: Generalised amyloid deposition
Parent terms: is a Amyloid deposition by anatomical site

Genes with this phenotype in their diseases (4):
- APOA1 (apolipoprotein A1): (OMIM:620657, 1/1)
- CST3 (cystatin C): ACys amyloidosis (OMIM:105150)
- FGA (fibrinogen alpha chain): familial visceral amyloidosis (OMIM:105200)
- GSN (gelsolin): Finnish type amyloidosis (OMIM:105120)
